Fluorouracil
Homo sapiens, Enrichr library PhenGenI Association 2021

Set type: genes mapped to variants associated with a trait
Resource: https://www.ncbi.nlm.nih.gov/gap/phegeni

Genes (22):
ALOX5AP, ARL4A, BCL9, CDH13, CDH7, CTH, FAM124B, KRT18P63, LHX2, LINC00305, LOC101928667, MYO1B, NABP1, PAICSP4, PIGFP2, PRPF18, RPL21P46, RSL24D1P7, SCIN, SERPINE2, SMARCA2, VLDLR-AS1
